Renal Hypouricemia
Homo sapiens, Rat Genome Database disease ontology annotations

Identifier: DOID:9007605
Synonyms: Dalmatian hypouricemia; HEREDITARY RENAL HYPOURICEMIA
Parent terms: is a renal tubular transport disease; is a Urinary Calculi
Child terms with annotated genes: Renal Hypouricemia 2 (1); Renal Hypouricemia 1 (1)
Evidence codes: EXP inferred from experiment; IAGP association of genotype and phenotype

Genes annotated directly (2):
- SLC22A12 (solute carrier family 22 member 12): EXP from CTD PMID:14655203; IAGP from ClinVar; IAGP from ClinVar PMID:12024214; 11 more
- SLC2A9 (solute carrier family 2 member 9): EXP from CTD PMID:18989453
